microRNA set: CCDC91
Species: Homo sapiens
Database: miEAA, miRTarBase mature

microRNAs (4):
- hsa-miR-329-3p
- hsa-miR-362-3p
- hsa-miR-5689
- hsa-miR-8485
